Granular cell tumor
Homo sapiens, DisGeNET, all sources

UMLS: C0085167
Class: Neoplastic Process

Score below 0.1, mostly text-mined (19):
- S100A1 (S100 calcium binding protein A1)
- S100B (S100 calcium binding protein B)
- CD68 (CD68 molecule)
- MKI67 (marker of proliferation Ki-67)
- TFE3 (transcription factor binding to IGHM enhancer 3)
- ACTB (actin beta)
- ATP6AP1 (ATPase H+ transporting accessory protein 1)
- CASP3 (caspase 3)
- FASN (fatty acid synthase)
- INHA (inhibin subunit alpha)
- PTEN (phosphatase and tensin homolog)
- PTPN11 (protein tyrosine phosphatase non-receptor type 11)
- SOS1 (SOS Ras/Rac guanine nucleotide exchange factor 1)
- SOX10 (SRY-box transcription factor 10)
- SPP1 (secreted phosphoprotein 1)
- NKX2-1 (NK2 homeobox 1)
- TTF1 (transcription termination factor 1)
- UCHL1 (ubiquitin C-terminal hydrolase L1)
- ATP6AP2 (ATPase H+ transporting accessory protein 2)
